Disease: Aneuploidy
Species: Homo sapiens
Database: Rat Genome Database disease ontology annotations
Description: The chromosomal constitution of cells which deviate from the normal by the addition or subtraction of CHROMOSOMES, chromosome pairs, or chromosome fragments. In a normally diploid cell (DIPLOIDY) the loss of a chromosome pair is termed nullisomy (symbol: 2N-2), the loss of a single chromosome is MONOSOMY (symbol: 2N-1), the addition of a chromosome pair is tetrasomy (symbol: 2N+2), the addition of a single chromosome is TRISOMY (symbol: 2N+1).
Identifier: DOID:9008692
Synonyms: Aneuploid; Aneuploid Cell; Aneuploid Cells; Aneuploidies; Aneuploids
Parent terms: is a Chromosome Aberrations
Child terms with annotated genes: Trisomy (61); Monosomy (159)
Evidence codes: EXP inferred from experiment; IAGP association of genotype and phenotype

Genes annotated directly (6):
- AURKA (aurora kinase A): EXP from CTD PMID:24976383
- BUB1B (BUB1 mitotic checkpoint serine/threonine kinase B): susceptibility, IAGP PMID:15475955
- CKAP5 (cytoskeleton associated protein 5): EXP from CTD PMID:24976383
- KIF11 (kinesin family member 11): EXP from CTD PMID:17974955
- TLX1 (T cell leukemia homeobox 1): EXP from CTD PMID:20972433
- TRIP13 (thyroid hormone receptor interactor 13): EXP from CTD PMID:28553959

Further genes annotated to more specific terms (216):
ABCA3, ABCA5, ABCC9, ACTR1A, ADCY9, ALDH1A2, ALMS1, APOBEC3C, ARPC4, ARVCF, ASXL1, BAZ1B, BMPR1A, BNIP1, BRIP1, BUD23, CALCA, CAMKMT, CASZ1, CATSPER2, CAV3, CC2D1A, CDKN2A, CHRD, CHRNA7,
CLIP2, COL11A2, COL4A5, COMT, CPLX1, CREBBP, CRKL, CTBP1, CTCF, CTSS, CXCL8, DBN1, DCAF7, DGCR, DGCR2, DGCR6, DGCR8, DICER1, DISP1, DLG4, DMRT1, DNAJC30, DOCK1, DPH1, DSP,
DVL1, DVL1P1, DYRK1A, EDNRA, EHMT1, EIF4H, ELN, ELP4, EP300, EPCAM, ERCC2, ERCC3, ESS2, EZH2, FABP3, FARP2, FGF8, FGFRL1, FKBP6, FLCN, FLI1, FOXN1, FREM1, FZD3, FZD9,
GART, GATA1, GATA3, GDI2, GJA5, GJA8, GLDC, GLI2, GSTM2, GTF2I, GTF2IRD1, GTF3C3, HADHB, HDAC4, HDLBP, HIC1, HNF1A, HNMT, HOXA3, HSPD1, IGFBP3, INS, JAK1, JAKMIP1, KANSL1,
KAT6A, KCNAB2, KCNJ6, KDM5C, KIF16B, KLF1, KLF13, KMT2A, KMT2D, LAMA5, LAT2, LETM1, LIMK1, LOC126806462, LOC126863158, LOC130058357, LOC130066983, LOC130066992, LOC130067530, LOX, MAP2K2, MAPK1, MIR125B2, MIR155, MIR802,
MIR99A, MIRLET7C, MLXIPL, MMP9, MNT, MSX1, MTHFD1, MTHFR, MYL7, MYO1C, MYOF, NAPB, NCF1, NDST1, NF1, NFIA, NQO1, NRAS, NRDC, NRXN1, NSD2, NTF3, OTUD7A, OXTR, PAEP,
PAFAH1B1, PASK, PAX6, PCNT, PLXND1, PPM1B, PRDX2, PRDX6, PREPL, PRICKLE1, RAD21, RAD51D, RAI1, RBM8A, RBX1, RCAN1, RCC1L, RELN, RNF135, RPLP0, RPS14, S100B, SAMD9, SAMD9L, SATB2,
SFTPA1, SH2B1, SHANK3, SIN3A, SIX1, SLC19A1, SLC3A1, SMS, SNAP25, SOD1, SOX9, SRC, SRGAP3, SRL, SRSF4, STAG2, STRC, TASP1, TBC1D4, TBX1, TCF20, TERT, TGFBR2, TIMP1, TP53,
TP53BP2, TRAPPC10, TUBA1A, UBA2, UBALD1, UFD1, USP34, VEGFA, VIP, WT1, YWHAE, ZBTB18, ZEB2, ZMYM2, ZNF366, ZRSR2
